Organism: Homo sapiens
Source: miEAA, miRWalk GO mature

microRNAs (8):
- hsa-miR-375-3p
- hsa-miR-193b-3p
- hsa-miR-9-5p
- hsa-miR-615-3p
- hsa-miR-10a-5p
- hsa-miR-7-5p
- hsa-miR-335-5p
- hsa-miR-155-5p

microRNA set: GO0042573 retinoic acid metabolic process
